Organism: Gallus gallus
Source: Gene Ontology annotations
Aspect: biological process
Evidence codes: IBA biological aspect of ancestor; IEA electronic annotation

Genes annotated directly (5):
- HAGH (hydroxyacylglutathione hydrolase): involved in, IEA
- HAGHL (hydroxyacylglutathione hydrolase like): involved in, IEA
- PARK7 (Parkinsonism associated deglycase): involved in, IBA
- PDDC1 (Parkinson disease 7 domain containing 1): involved in, IBA
- PNKD (paroxysmal nonkinesigenic dyskinesia): involved in, IEA

GO term: methylglyoxal catabolic process
The chemical reactions and pathways resulting in the breakdown of methylglyoxal, CH3-CO-CHO, the aldehyde of pyruvic acid.
Identifier: GO:0051596
Synonyms: methylglyoxal breakdown; methylglyoxal catabolism; methylglyoxal degradation
Parent terms: is a methylglyoxal metabolic process; is a ketone catabolic process; is a aldehyde catabolic process; is a cellular detoxification of methylglyoxal
